hereditary Wilms' tumor
Rattus norvegicus, Alliance of Genome Resources disease annotations

A nephroblastoma that results in either bilateral disease or a family history of Wilms' tumour.

Identifier: DOID:5183
Synonyms: hereditary Wilms' tumour; WT1
Parent terms: is a nephroblastoma
Evidence codes: IEA electronic annotation

Associated genes (1):
- Trim28 (tripartite motif-containing 28): implicated via orthology, IEA based on TRIM28 (Hsa)
